Organism: Rattus norvegicus
Source: Gene Ontology annotations
Aspect: biological process
Evidence codes: IEP expression pattern; IPI physical interaction; ISO sequence orthology

Genes annotated directly (4):
- Ifitm5 (interferon induced transmembrane protein 5): acts upstream of or within, ISO
- Cxcr4 (C-X-C motif chemokine receptor 4): involved in, IPI with tacrolimus (anhydrous) PMID:24912495
- Il2 (interleukin 2): involved in, IEP PMID:23867624
- Ifng (interferon gamma): involved in, IEP PMID:23867624

GO term: response to tacrolimus
Any process that results in a change in state or activity of a cell or an organism (in terms of movement, secretion, enzyme production, gene expression, etc.) as a result of a tacrolimus stimulus.
Identifier: GO:1901327
Synonyms: response to FK506; response to tacrolimus hydrate
Parent terms: is a response to nitrogen compound; is a response to oxygen-containing compound
